# ZNF774 (zinc finger protein 774)

Organism: Homo sapiens
Source: ChEA3 tissue library, breast
Content: genes co-expressed with the factor in samples of this tissue

Co-expressed genes (300):
MRPS17P1, RILPL2, ZNF556, CA5A, KIR3DX1, MCF2L2, AGBL1, GALR1, ACBD7, DPY19L2P2, RP11-586D19.1, SCN3B, SLC36A2, GEMIN6, RP11-111M22.2, RHBG, ZNF674, KCNE1, PPP5D1P, SAG, AC156455.2, ZNF765, RP11-307A17.2, RP11-231P20.2, RP11-169L17.3,
INO80C, C2orf81, TMEM236, CHRNA7, ZNF793, RP11-10O17.1, SLC22A25, NOS1, ZKSCAN3, SLC7A14, MED9, RP11-455G16.1, ZNF383, HYKK, NPAP1, ZNF844, DNAI4, CYB5R5, DRAXIN, ZNF667, IZUMO1, RPS6KA5, TMEM130, CATSPER2, DCDC1,
CCNB3P1, TCF23, MSANTD1, ZNF850, TCEANC2, RP11-74M13.4, NMNAT1, RP11-308D16.2, SLC26A8, SMIM31, ZNF225, CCDC30, FBXO48, SLC4A5, ZNF554, OLA1P3, ZNF891, WDR31, ATP1A4, TOGARAM2, DDX50P1, RNF125, NANOG, ZNF506, AL590235.1,
MORN3, CFAP221, LRRC74B, AC008132.13, CDHR4, LRRC57, SNX29P2, MYCBPAP, PLA2G4D, EPS15P1, CACNB4, TLCD2, RAD9B, NKAP, TMEM266, CHST6, ZNF283, LPO, CYP3A5, C5AR2, AP4S1, FAM74A4, GOLGA6L22, ZNF519, SCN2B,
ZNF670-ZNF695, ZNF429, ZNF445, MPLKIP, RP11-15G8.1, DDX25, KLRD1, ALG11, MS4A10, CCDC127, C4orf36, AKAP6, SLC25A34, MTCO1P25, CCDC38, ACOT11, HOXB13, ACTR3C, ANKS4B, ZNF829, DNAL1, OR7D2, NPHP1, KLHL33, FGF13,
CCDC125, RP11-386I23.1, KCTD19, MTO1, CSPG4P12, BNIP3P28, RASEF, AC008072.1, ZNF483, PKNOX1, SSBP2, SLC35E3, DGKB, LYRM7, FAM153B, SLC27A5, OPRD1, C2CD3, CFAP92, PATE4, RP11-58E21.1, GSG1, C4BPB, ZNF665, C2orf92,
DUX4L19, SLC47A1, USHBP1, RAD51D, MTRFR, HRK, HAP1, ZNF813, LRRTM4, BCL2L15, GPR82, DNAAF1, DAPK2, C8orf34, EFCAB11, SPATA31C1, TLCD3B, ZNF566, HINFP, EYS, WTIP, RP11-570L14.1, ZNF154, RP5-1000K24.2, GADL1,
AP006285.1, AP006285.2, PDE6A, ZNF713, HELB, SLC6A20, LCTL, AC073065.3, SLC30A4, ARHGAP28, RP11-617J18.1, TMC2, DNAH9, RPP14, TMEM116, UNC80, SVOP, SIGLEC8, CHST12, IGFL4, AMD1P4, ZNF345, LILRA2, ABRAXAS1, GYG2P1,
TRMT9B, NPFFR1, SEC14L6, ASPA, PIGP, FRRS1L, LRRC19, TTLL9, SULT1C5P, RP11-44F14.1, KCNJ14, XKR9, TMEM192, CT476828.21, CT476828.5, RP11-2I17.1, XPNPEP3, TYW5, PCDHA4, MAS1, CCR4, ONECUT3, MACROD2, NPAP1P3, STK33,
ZNF280D, PKD1L2, PSPN, ZNF766, CROCCP3, IDO2, CRYBB2P1, AL023806.1, MYLK3, OR7E94P, VWA3B, METTL2B, RP11-646I6.3, DHODH, ATP10B, FBXW10, RP11-339B9.1, EFCAB12, MAST1, ZNF321P, VPS53, POU6F2, MEIOC, GARIN5B, KCNV1,
CA14, CDH8, PRND, COL28A1, GTF2IRD2, GTF2IP7, RP11-153M7.3, CDH7, ANKUB1, ZNF726, SLC24A4, ZNF347, TSGA13, UQCRHL, PLCXD1, ASB18, ASB3, GPR173, TMEM212, TPH2, DACT3, IRGQ, ROCK1P1, SLC16A10, ANKLE1,
SLFN12L, KSR2, TSPAN10, BCL2L14, AC016712.1, CNR2, ZNF716, VENTX, HYAL4, DCC, SCAND2P, CSF2RA, KCNA7, PNLIPRP1, HTRA4, UNC13C, CCDC122, SULT1C2, ZNF8, PCDHGA6, REXO1L1P, CRPPA, RDH16, XKR4, AGBL4
